# fatigue

Organism: Homo sapiens
Source: Harmonizome dataset GeneRIF Biological Term Annotations
Set type: biological term
Association: gene-biological term associations from literature-supported statements describing functions of genes
Measurement: association by literature curation

A subjective feeling of tiredness characterized by a lack of energy and motivation. (Human Phenotype Ontology, HP_0012378)

Genes (43):
ACE ADORA2A AGER AGL ATP1A1 ATP1A2 ATP1A3 ATP1B3 CARTPT CD69 COMT CRP DISC1 DPP4 HCRT HLA-DRB1 HMGB1 HTR2A IFI27 IL15 IL15RA IL17F IL1B IL6 IL6R
IL6ST LEP NOS2 NR3C1 ORAI1 PDSS1 PRL PTGS2 RNASEL SERPINA6 SLC6A4 SLCO1C1 SNCA TGFB1 TIMELESS TNF TNFSF13 TNNI3
